Organism: Homo sapiens
Source: miEAA, miRTarBase mature

microRNAs (4):
hsa-miR-3907, hsa-miR-4790-3p, hsa-miR-5191, hsa-miR-521

microRNA set: GGACT
